Organism: Homo sapiens
Source: Alliance of Genome Resources disease annotations
Evidence codes: IAGP association of genotype and phenotype; IEA electronic annotation

Associated genes (5):
- NOS2 (nitric oxide synthase 2): marker via orthology, IEA based on Nos2 (Rno)
- IGF1R (insulin like growth factor 1 receptor): marker via orthology, IEA based on Igf1r (Rno)
- KIT (KIT proto-oncogene, receptor tyrosine kinase): marker via orthology, IEA based on Kit (Rno)
- ADD1 (adducin 1): implicated, IAGP PMID:17051589
- LRP1 (LDL receptor related protein 1): implicated via orthology, IEA based on Lrp1 (Mmu)

Disease: gastroschisis
A congenital defect with major fissure in the ABDOMINAL WALL lateral to, but not at, the UMBILICUS. This results in the extrusion of VISCERA. Unlike OMPHALOCELE, herniated structures in gastroschisis are not covered by a sac or PERITONEUM.
Identifier: DOID:11044
Synonyms: congenital fissure of the abdominal cavity; gastroschises
Parent terms: is a physical disorder; is a Abdominal Hernia; is a Musculoskeletal Abnormalities
